Organism: Mus musculus
Source: CellMarker 2.0
Tissue: Adrenal gland
Condition: normal

Marker genes (7):
- Cd14 (CD14 antigen): experiment (PMID 34493726)
- Cd163 (CD163 antigen): experiment (PMID 34493726)
- Cd300a (CD300A molecule): experiment (PMID 34493726)
- Cd300c2 (CD300C molecule 2): reported as Cd300d; experiment (PMID 34493726)
- Cd84 (CD84 antigen): experiment (PMID 34493726)
- Cd86 (CD86 antigen): experiment (PMID 34493726)
- Csf1r (colony stimulating factor 1 receptor): experiment (PMID 34493726)

Cell type: Macrophage, Adrenal gland
Cell Ontology: CL:0000235
Papers: Single-nuclei transcriptomes from human adrenal gland reveal distinct cellular identities of low and high-risk neuroblastoma tumors. Nature communications 2021 (PMID 34493726)
